Organism: Xenopus laevis
Source: Alliance of Genome Resources disease annotations
Evidence codes: IEA electronic annotation

Associated genes (3):
- rag1.S (recombination activating gene 1 S homeolog): implicated via orthology, IEA based on RAG1 (Hsa)
- rag2.S (recombination activating gene 2 S homeolog): implicated via orthology, IEA based on RAG2 (Hsa)
- rag1.L (recombination activating gene 1 L homeolog): implicated via orthology, IEA based on RAG1 (Hsa)

Disease: severe combined immunodeficiency, autosomal recessive, T cell-negative, B cell-negative, NK cell-positive
A severe combined immunodeficiency characterized by being T cell-negative, B cell-negative and natural killer cell-positive and that has material basis in mutation in the RAG1 and RAG2 genes on chromosome 11p12.
Identifier: DOID:0090013
Synonyms: ATYPICAL SEVERE COMBINED IMMUNODEFICIENCY DUE TO COMPLETE RAG1/2 DEFICIENCY; SCID due to complete RAG1-2 deficiency; SCID, T Cell-Negative, B Cell-Negative, NK Cell-Positive; severe combined immunodeficiency, B cell-negative; severe combined immunodeficiency disease, autosomal, T cell-negative, B cell-negative, NK cell-positive; severe combined immunodeficiency due to complete RAG1-2 deficiency
Parent terms: is a autosomal recessive disease; is a severe combined immunodeficiency
